Organism: Homo sapiens
Source: Harmonizome dataset ENCODE Histone Modification Site Profiles
Set type: histone modification site profile
Association: gene-histone modification site profile associations by modification of histone near gene in cell line
Measurement: histone DNA-binding by ChIP-seq

Genes (2039):
ZNF251, SNORD50A, RPP25L, AHNAK2, PSMC1, ATAD3B, MIR4658, MRPS25, SLC1A5, IMP3, ING1, RIMS3, NUP188, MAST1, CFAP57, GLE1, ITPKA, CIAO2B, RAB5B, MIR639, ZNF101, NLRP1, HCFC1R1, CWC25, COPS9,
RAN, TEX264, RBM8A, PRKACA, DPAGT1, CAMKK1, MIR7-1, VPS29, MIR1207, AMMECR1L, ZNF384, E2F4, SAP18, GRIN2D, C1RL-AS1, FAM222A, ZNF436, MIR3191, LOC100507250, MIR4765, LIG1, COQ2, B9D1, TRAPPC1, ABLIM2,
BTN2A1, MIR4453HG, DLD, MRS2, HECTD3, MIR658, PCM1, COG1, JMJD6, NIPAL1, GRIN2C, PUS3, HSF4, SLC31A1, RPS28, RRAGA, SETD6, BANF1, METTL16, ARPC5L, NME4, MRPL50, GDPD5, MIR4530, OSM,
SLC7A5P2, MRPL2, C1RL, IER3IP1, MIR106B, MIR4744, OCRL, DHH, PSMB8, POLRMT, MIR4442, CES2, PLD6, GOLGA8B, POU3F3, KARS1, NAGLU, SNORD38A, MDGA1, METTL26, SRFBP1, CLIP1, NDUFAF5, GOLGB1, TMEM167B,
RBCK1, MYBL1, VPS8, RNF139, H1-2, HSPBAP1, WDR83, CABP1, FASTK, NDUFA6, USP39, MIEF1, DNAJC25-GNG10, EID3, LRRC14, DAPK2, MRPL10, SSR2, ALG3, CD2BP2, SNHG9, MIR3190, OCA2, MIPEP, SPATA13,
IFT20, CHMP6, USP25, DAPK3, LINC00273, UBASH3B, IGF2BP1, LOC100506713, MIR4762, EMC6, F11R, IDI1, LHX2, OCIAD2, DACT3, DLAT, SHARPIN, TAS2R4, MRPL4, SIRT5, LOXL3, MIR93, VHL, ZNF324, HACL1,
ADAM15, L2HGDH, SNORA3A, LOC100132215, ERP44, RAP1GAP2, CD320, C1orf122, FIS1, MIR15B, TMEM234, H2AX, ZDHHC13, NEURL4, SDAD1, TMEM50B, ARF3, VPS72, SNORD86, GRPEL2, TOP2B, MIR3136, MIR1915, NICOL1, MALSU1,
SNORA21, KRI1, ARHGEF3, SEPHS2, ZNF213, BORCS6, SUMO1P3, CNTROB, LOC100288181, MRPS23, DND1, MIR22HG, MYL12B, NCOA1, ZNF195, MIR367, BIN1, KLHL25, MIR940, ABT1, FNDC5, ULBP1, NSMF, PDE6D, TSPYL4,
JUNB, SLC35D3, NEIL1, ZC3H14, CMC2, C17orf100, LYL1, GTPBP8, LRRN3, EIF2S3, TRIM7, LOC100131691, VPS33B, PIDD1, SNORD56, ZFAND2A, LRRC59, RASL11A, KCNA2, NAGK, DDIT3, POLE, SLC35F6, ST20-AS1, C10orf95,
TBC1D3, PEDS1, NDUFS4, MSH2, CTSH, DRD4, XRN2, TTC16, WBP2, NUDC, POFUT1, E4F1, TIMM29, WNT7B, SEMA3F, DLEU2, WDR83OS, PGD, C6orf120, TMC4, ZNF44, FBXO2, ARID3C, FOSL1, VCL,
COA5, RINT1, TTI1, UHRF1, SNORD139, EHBP1L1, TNRC18, PROSER1, TARS3, GXYLT1, UBE2M, TMEM179B, SLC16A1, UTP6, STT3A, ADNP, H2AC8, PEDS1-UBE2V1, RAB3A, CABLES2, DDIT4, ZNF252P-AS1, ATG2A, SCARNA11, SNORD49B,
SMARCA4, SUGP2, GLYR1, ESF1, MED19, C18orf32, GCDH, PFN3, SNORD1C, SDHD, TBC1D24, PSMD2, RAB4B, MYO9A, MIR1307, TICAM2, CD151, MED29, GSR, TMEM134, ITPK1, HES1, NAAA, DNAJB2, PSMG1,
SNORA50C, H2AC18, MCM3AP, RELL1, TBCC, RNPS1, RPUSD4, MIR589, CRYBB2P1, WDR87, SNORA67, WIZ, PMAIP1, SNORA79, EXOC5, DENND10, ESCO1, TMEM201, SNORA5A, LYSET, RHOB, SNRPD2, PLPP3, SNORA71A, SCYL1,
REX1BD, NMB, RBPMS, PIGC, INCA1, RPUSD2, TRAF7, COX15, SLF2, ZNF767P, CEP43, ENC1, SNHG8, CLEC17A, ZNF280B, SNRPG, TNIP1, ZNF696, PSMD3, METTL23, SPOUT1, LDB1, NEFH, HMG20B, ASAP1-IT1,
RPS6KA5, TUBB4B, MIR25, MIR4729, CCDC85B, CTBP2, TTYH2, RAB5IF, SNORD30, DNTTIP1, FUOM, DNASE1L2, TECR, OSR2, VGF, MRPS15, UQCRFS1, PCBP1, H2BC8, ANKRD54, THOC6, GEMIN4, MMUT, CNN3, ELOF1,
ALOXE3, SLC35B1, OGG1, MIR26B, CDC37, HNRNPUL2-BSCL2, BICDL1, ST3GAL2, FTH1, NCAPG, PGAP6, PKD2, MCM3AP-AS1, CHMP1B, ACTL6A, GADD45B, WNK4, GLUD1, PRDM10, UBA1, SNORD83A, LPAR2, RPS23, RPL19, KAZALD1,
NKX2-3, ICAM5, LLGL1, MEF2B, VAMP1, SLC25A5-AS1, RAB4B-EGLN2, POLR1E, KDSR, RPL32P3, GPN2, CASKIN1, MIR1915HG, MED25, ISY1-RAB43, DOCK9, TSSK4, NOL6, HIGD1A, ARL8A, NECTIN1, SNORA40, H2BC20P, PPDPF, SLC25A5,
TKFC, TBC1D31, MIR4758, SNORA78, RPS16, RASAL3, KBTBD3, SESN2, CEP170B, LINC02908, P4HB, TSPOAP1, USP21, TOMM22, SLC35A1, DPF2, PRP4K, VAV1, CRACR2B, STUB1, SLC50A1, RPL22, PGPEP1, RECQL4, SWAP70,
PRDM1, RXFP4, TRRAP, BMF, KCNH3, CENPB, C19orf53, TYRO3, HEXB, GAD1, DGKA, SUZ12, MIR4683, DDAH2, C2orf76, VAMP3, BHLHE23, ANGPTL2, ZNF557, PER1, STX1A, MIR3192, LIPT2, MTOR, CCR10,
RUNX2, MRPL54, ECE2, ZNF491, P2RY11, TTLL12, SNORD17, DCTPP1, UBXN11, ATP6V1G1, SNORA27, GIN1, DDA1, RUFY2, MTMR9, ABCC10, RPUSD1, LOC150776, OGFOD3, KLF10, DHX33, SNORA74B, NAT14, RNF31, GDF15,
ABCA11P, RAB43, MIR1827, WDR59, ADK, ATP5MJ, GLDC, DENND10P1, AHSA1, TAS2R19, TIMM50, MYO6, CDC42EP1, PLAGL2, DPH1, RPS10-NUDT3, RAB40C, SNORD49A, SLC25A32, PSPC1, MIR223, SH3BGRL3, RRP12, PIK3R2, CHCHD10,
LOC100505666, PAQR4, DHTKD1, INO80B-WBP1, HEY2, ZNF564, GGTA1P, ISY1, LOC653486, EIF4E1B, AP2A1, MMP11, SNORD37, CD52, H3P6, BCLAF3, MED31, MARS2, MIR645, PRKRIP1, ANGPTL7, CSTB, TUBB2B, HEXD, MAP4K1,
LHX9, RABAC1, GLG1, OS9, ANKRD30BL, FGF9, NRCAM, MIGA2, TMEM268, RPP38-DT, HNRNPA1L2, EMG1, TRAF3IP2-AS1, ATG13, SERPINB9, CAPNS1, EXOSC7, MMP24, MIR3155A, MIR4754, ALG2, HEATR5A, REV3L, MRPS18C, YIPF2,
RLIG1, YBEY, ARHGAP27, QPCTL, RNF122, SLC13A3, EZH2, PCGF5, MIRLET7F1, MIR627, NRON, HILPDA, VIPAS39, TMEM41A, SET, CEP95, SH3YL1, BICRAL, MIR3656, ANKRD12, SMAD6, SNRK, MRFAP1, JAML, ATXN7L3,
DUSP2, PIGY, NCBP3, TPRA1, TCP1, SRSF12, KLHL28, SNTB2, ZFYVE28, MCAM, WDR12, DDHD2, BRD3OS, SNORD73A, TMEM120A, ARRDC2, RDH5, MIR126, LOC100130705, SNRNP48, HMGB1, RBM48, SNORD34, HMGN2, TOGARAM1,
ATL3, HSPA5, PSME2, POMT2, CGAS, ZFP82, NPC2, TIPE1, YJU2, CACFD1, DMAC2L, EGR3, RRP8, UBN1, PODXL, HDGFL2, ZNF627, SNORA61, IDH3G, ZFAND2B, BLTP1, EMC9, MIR2277, TTL, DBNDD2,
PCBP1-AS1, MIR3146, TMSB10, UBA6, DISC1, RAB22A, NCKAP1, TAS2R20, PPP2R5B, GOLGA8A, SNORD138, CMTM2, RILPL2, MIR1539, IL6, SPON1, EIF1AD, ILK, PXK, GYG1, SEC61B, MGAT2, ADSS1, MRPL28, NDUFB10,
GLB1L, ALDH6A1, HOMER1, MIR15A, ZNF200, SUPV3L1, CA2, PTP4A3, SETD1B, FLCN, LOC100133286, DNAJC16, IGF2BP3, SNORA51, STMN3, LPCAT4, CIB1, ASXL2, C9orf85, MIR142, ACO2, ZFP41, HSPB6, PREB, PIGM,
PSMD9, JKAMP, COXFA4, GPN3, ZNF3, VPS18, VCF1, MOGS, RBIS, ZNF252P, H2BC11, ING5, PIP4K2C, SNORA70, SMIM29, NEMP1, RPTOR, MAP1S, STX4, LOC646471, KANSL2, CACNA1G, OIP5-AS1, JOSD1, RPS6KA1,
ATP8B1, TM7SF2, KATNBL1, SELENOK, TRMT10C, TMX2-CTNND1, HDHD5-AS1, MXD1, CEP57, PHLDA2, SNORD28, HNRNPUL2, FAM81A, ATP5PB, SNORD117, SUPT4H1, KCNJ14, PDZD7, CDK12, LDHA, MZT2A, STK32C, MPV17L2, MAN2B1, AATF,
RSRC1, HTRA2, MIRLET7A1, SLC25A28, RPS26, MIR16-2, PATL1, REPS2, ESAM, DANCR, UBR3, TBC1D3F, ZCCHC14, TMF1, SNORD27, TNFRSF10B, MIR4728, FBXL20, ECHS1, DDB1, LIAT1, CH25H, RRP9, SNORA26, AMIGO3,
SIX4, ITSN1, GNAT1, HELQ, FIP1L1, C3orf49, ZNF460, ASMTL-AS1, SCARNA12, ZNHIT3, STRA13, SNORD25, PLCD1, DCLK2, RPS13, RUVBL2, HAGHL, LOC91450, VEGFB, FTL, RNU4ATAC, ZNF789, RAD9B, TUFM, SNORA53,
HABP4, SIRAL1, ATP5MK, RAD9A, CUL9, SPATA25, TFPT, CARS2, DFFB, NENF, KCNK4, UQCRH, SNORA16A, SLC27A4, ERGIC3, DUSP1, SLC25A22, CYTH2, SLCO4A1, LZTR1, ATP6V0A1, ARHGEF17, MIR148B, NDUFAF4, EIF2A,
CNOT10, HAUS6, SAT1, HACL2, CCDC78, HIC1, BLOC1S4, SNX5, BTD, NUP107, SHOX2, RPS15A, FAM216A, GPAA1, MED11, SREBF2, ADM, PPP4R1L, UNC50, EFNA1, GDPGP1, LOC286059, ELMO3, GUSB, H2AC11,
MIR1910, SNORD102, HCLS1, DNAJA1, FXR2, RPL39, RPS20, KIFC2, LOC339874, TMEM169, PPM1J, SENP3, KREMEN2, MIR4745, MRPS11, SNORA55, SLC33A1, FZD5, TAB1, TMEM35B, NSD2, RSAD1, GMIP, PAXX, ODF2,
PLPP5, ANKRD9, RARS2, SLC25A6, ATG4D, BLM, INO80B, SNORA5B, EIF3I, GCAT, GNL3, ITFG2, LLGL2, RPL14, HCG26, ERP29, PDCD5, TLX1, SPCS3, LMNB2, CEND1, C2CD2L, SNORA5C, DPF3, MIR3609,
CYGB, DEAF1, RDX, DIPK1B, HEY1, PTRH1, SCARNA7, C8orf76, RPS15, GATAD2A, DNPEP, ZNF189, TNFAIP1, MLLT10P1, SNORD83B, CRABP2, ANKRD19P, SLC2A8, SYNJ2, SCARNA4, PXN, ADHFE1, GADD45G, XRCC4, SNORD32A,
TP53I3, ATP6V0B, ANKRD16, DNAAF19, MFN1, GDF7, SLC31A2, TAS2R14, CUTC, ABCF3, TUBGCP4, UQCRB, EVA1B, AP5M1, GHRLOS, NDUFV1, SUOX, TMEM33, GGCT, FBXO11, MRPL27, SYT7, PSMD1, SNCB, MIR4690,
SF3B5, SARAF, ZCCHC24, ABCB9, TET3, PCDH1, ZKSCAN1, SNORD1B, YIPF4, PRDM10-DT, DEF8, TRAFD1, MLF2, CREG1, PURB, PCOTH, SPRY4, MAN1C1, MIR16-1, GPR75-ASB3, SNORA10, ADCK5, TMEM50A, PCP2, GOT2,
BDP1, PRDM13, SNRPB2, MIR4521, CHMP5, PEX1, AP2S1, SNORD36C, ZNF548, EI24, MIR33A, FRAT2, DNAJC25, BAG1, TMEM160, RNF41, MIR570, JPT1, TOMM40, SHLD2, KCNJ5, NDUFB2, PTPDC1, TIGD3, BRF1,
RTBDN, HCRTR1, CTHRC1, NDUFB7, FAM89B, STK16, DGCR6L, MIR150, MIR4281, ZFTA, TWNK, AASDHPPT, UBA52, SAMD4A, MTNAP1, CLASRP, ZNF473, SNORD57, SNORA64, SUSD1, ST6GAL1, P3H3, XPO5, IFI30, SRM,
SMPD1, NFKB2, C7orf25, AIRIM, NRARP, RELB, CTTN, FZD7, GYS1, BHLHE40, SNORA28, ZNF526, RBM3, PGAM1, ROCK1P1, CRYZL1, TRAPPC14, GPR157, TBX1, MDH2, TONSL, FASN, INTS11, CALCOCO2, CDC25B,
MIR2276, PSMD5, DBI, MAP2K2, UROD, EFNA4, ZNF783, TEP1, MRPL43, PHAX, ZNF670-ZNF695, SCARNA1, THSD1P1, CENPN, STYXL1, FGF11, SNORD99, CBR1, GALNT1, EPAS1, ACOX3, KPNA6, RPS10, PIP4P1, WDR47,
IDH3B, KIF3A, FSCN1, ATG9A, SLC61A1, LY6E-DT, SH2B1, NFATC2, DCAF16, EMILIN2, CTSB, MKNK1, NHERF2, SLC45A3, ANKRD37, CSKMT, ATP5MGL, NEK3, AP3M1, ZBED10P, UBQLN4, MIR4449, YRDC, RPRD1B, H1-4,
MOAP1, EXOSC6, EPHB6, VDAC3, THEM6, NT5C, ARRDC5, CNTFR, SNORD55, SFXN3, RNF19B, PDHB, ZFP36, SNHG1, KRTCAP3, MIR596, PMF1-BGLAP, MTHFR, TRIM62, CXorf65, ZNF529, ACKR3, KLC4, FN3KRP, TRIR,
NAIF1, USP5, THAP4, LRRC47, NEUROD1, EPB41L4A-AS1, NIPSNAP1, HARBI1, DAP3, SNORA44, TPST1, TMEM183BP, RMI1, MIR199A1, DPRXP4, ERF, POLR3A, RMDN2, SNORA68, CHML, MIR4750, CD99P1, GSTZ1, METTL17, ZNF862,
RPL15, TTC9C, MIR148A, PLEKHH3, FKBP11, MIR141, ABCB10, GALK1, HMGN2P46, NGFR, TIGD2, RPS8, ADGRB2, DNAAF1, INTS15, ZNF595, ARL8B, DUSP6, CRIP3, CLHC1, DVL2, PBRM1, CIC, RPL37, PALD1,
TMEM250, WDR4, FOS, MIR200C, RAB20, ARHGAP35, MGRN1, HDHD3, DRAP1, PTPN2, RPS5, GRM2, TMUB1, DOLK, MGME1, MAFK, FBXL18, ARHGEF40, NT5DC3, TCHP, PHF7, APH1A, EPHA4, SSR4, PPARA,
HRK, SH3GLB2, RANGRF, SNORA48, PHLDA1, SNORA31, TSEN54, SCARNA15, UTP14C, ANKRD63, ZNF197, ARL1, SYNDIG1L, MIR4784, ENTPD2, CAD, BRK1, NDUFS5, MIDN, RAB11FIP1, DNAJC22, CD59, SKA3, PTPN1, GPX1,
CSTF2T, ATP2C1, FAM43A, LRRC25, CHD5, SNORD82, PHLPP2, UFSP1, ARF4, CDK7, PHB2, UBALD1, SDHAF2, C1QBP, YWHAH, ASIC1, ANKMY1, HELZ2, MIR135A1, SS18, EEF1A1, SAMD1, NCBP2, LY86-AS1, MIR4657,
PMF1, ZSCAN20, MRPL18, ALAD, RAB5C, ENTPD6, TANC2, TMSB4X, RPL10, ZNF623, PPCDC, TMEM116, PDPK1, SYTL1, SNORD22, POLR2G, ACAA1, TMEM223, MTG1, FBXW7, MLEC, TXNDC16, OTX1, UNC93B1, UQCC6,
TMCO1, CORO1B, SSX2IP, NT5C2, TTF1, SNORD60, TRIM37, PEX6, ARMC6, TFAP4, FILIP1L, IFIT5, DRG1, NEAT1, ACAT1, RPS21, PLRG1, MIR3942, GGT7, ACADSB, SNORD4A, ERMARD, DDX5, P4HA2, RAB5A,
MIAT, ZNF496, SNORD4B, IL6R, NR2E1, SPOPL, MIR3648-1, LRRC41, TIMM13, PECR, TLX1NB, C11ORF48, PCDH12, RRM2, KCNJ13, FOXH1, CALCA, SERP1, UPP1, SNORD101, SLC25A14, MIR124-3, UTP3, LTA4H, TSFM,
APBA3, WDR81, ZNF607, SNORA22, SLC66A3, MIR3944, NFU1, PXMP2, CDCA8, ID3, PHF5A, MAST3, ZNF865, SNORD26, CPD, CTAGE7P, ANAPC1, TAGAP, COX5A, COQ4, HES7, ETV5, MIR4285, IKZF5, VWA3B,
MTFR1L, CHCHD4, SLC27A3, C15orf40, OTUB1, LIN52, TRUB2, ACSS2, ADPRS, AGFG2, USP16, ZNF347, ZKSCAN2, EXOSC10, PARP3, ACP1, TFRC, MDK, ABCG1, GRAMD1A, CAPN3, RP9, PIF1, POLD4, MIR4426,
SNRPD3, MBOAT7, THUMPD1, CLPTM1L, RHOT2, FGF18, C11orf68, NFATC2IP, SNORA69, SNORA6, SMTN, SNORA52, MIR4779, YBX2, ORAI2, SCAP, MBD3, ZNF436-AS1, BLOC1S6, EFCC1, CCDC97, POP7, SNORD1A, ATOSB, TNFRSF13C,
CHKB, WNT4, ARMC1, MRPL57, MBLAC1, LRRC46, DYNLT2, SOCS3, NPDC1, LOC440461, CHEK2, HSBP1, PGLS, GP6, SHB, DPM3, YY1AP1, CHCHD2, HNF1B, CCDC51, RSPH6A, LOC63930, PSMC6, MTERF2, ORC4,
KGD4, MAF1, TRIM65, SNORD31, LINC00852, HNRNPLL, ZSWIM7, TLX2, LTK, ASMT, PAOX, RHPN1, MCOLN2, TBCB, PYDC1, SEPTIN1, AP5Z1, KIAA0319L, KNSTRN, ATP6V1F, POLR2I, LOC100134368, DUSP8, AMIGO2, SOX4,
SH2D3A, UBALD2, TAX1BP3, SNORD97, SAP130, IFNA2, SHMT2, RPL10A, SLC2A4, OVOL1, LTBP2, TSACC, OSTM1, SNORA7B, SIPA1L3, ZNF718, PTGS1, POLR2L, OSBPL7, TGIF2-RAB5IF, MIR663A, C22orf15, EBNA1BP2, FZD8, MIR1181,
TBC1D16, MTCL2, SOX12, CLCN6, NFKBIB, FBXO44, MIR22, TSPAN4, NAPG, SNORD52, TMA7, CDCA3, RCE1, SYNGR2, CAMTA2, ZSWIM8, SSRP1, FAM78A, POLD2, FAM32A, EID1, SNORD72, INKA1, STYX, LMBR1L,
COLGALT1, ORC3, SNORD104, PRKD2, FGF22, MIR1470, TAS1R1, DDX51, SLC49A4, AAK1, GRIN3B, NSUN5, SLC12A2, EFTUD2, TUBA4B, RPL23, MTRNR2L1, PROSER3, CIRBP-AS1, KLHDC4, PPP1R14B, MICALL1, SMG1, KCTD5, SCAF1,
MIR3115, SNORD65, DLST, HHEX, UBL4A, KCTD6, EMD, AJM1, RAB15, SNHG6, MIR3165, CRLF3, REXO4, SUV39H2, SLC25A39, HES6, YPEL3, MIR4420, GRN, ARPC1B, ZCCHC18, RPSA, INVS, PITX3, RTN2,
RHPN1-AS1, TRIM36, ADCY4, SQSTM1, SIRT2, SCARF2, BEND4, ZNF510, MIR3194, SNORA33, TUBB6, GATM, LOC653160, PET117, SNORA72, SLC25A25, SHBG, RBFOX2, H1-0, SCRIB, FBXL6, NHP2, ECHDC3, MYNN, TBCD,
PRMT3, STARD9, ZBTB3, FOXJ2, NKX3-2, POLR2C, AURKAP1, SLC25A3, PSME1, GGA1, DOLPP1, DOCK7, RPN2, LAMA5, TRPT1, TM2D2, G6PD, PDX1, CPT1C, DCAF11, NXF1, KDM1B, HSCB, ZNF703, HINT1,
MIR4714, ACTR8, CNTNAP1, ITM2C, SLBP, NUDT22, PMS2P3, MIR4517, CDKN1B, EGR1, IFT52, ZNF670, CRTC1, ADA2, POLD1, SLC3A2, DVL3, ANXA7, SERINC3, HES3, TMEM167A, CEP68, KIAA1191, POLR2D, RTN4RL2,
ABCA2, PPM1F, GAL3ST4, TIMCC, EIF3K, BFAR, RPL35A, FBRS, TMX2, MIR4724, H2AC7, AGGF1, KIF1C, OLIG3, COPRS, PRDX6, HOXB8, ANKZF1, LRRC32, MIR4645, NUDT16, SVIP, MRPL46, ADO, RBX1,
DLL4, H2BC5, CD37, WDR27, ZNF48, HRH3, ZBTB48, NYAP1, PDK2, SNORA3B, AIMP2, GPI, RAB11FIP3, LACTB, OPA1, SNORD119, BAX, NKAP, NEIL2, ZSCAN29, MIR3189, SNHG29, PITPNC1, BMS1, PARL,
HCFC2, UBXN7, HES4, IDS, MORN3, BRICD5, GTF2F2, SARM1, GATA4, TIMM8B, TMEM43, PPP4C, MECOM, RNFT1, PRPS2, EMID1, INTS8, GIT2, QDPR, ADAM9, ATMIN, HSDL1, MIR4727, MDH1, CCNO,
SDHAF1, MIR3155B, MIR4453, TRIM72, SNORD110, ZNF784, ZBTB18, ANKLE2, PAF1, TFDP2, NUDT16L1, H3-3A, FKBP15, CCDC40, DCTN6, XTBD1, TRMT44, TKT, SERINC5, KLF4, EMP3, DNAJA2, ZDHHC3, DGKE, PLGRKT,
CCDC142, DQX1, ASCC2, ULBP2, CHKB-CPT1B, LOC389765, CATSPERZ, RPP25, ZNF669, UQCC5, LAT, APC2, CAMK2N2, SNORD35B, C16orf95, TAF1B, WDPCP, EPB41, ZNF521, ANAPC4, FAHD1, SNORD54, LSS, MBD5, GNPDA2,
ERI1, ADM5, HNRNPK, TRIM11, RETREG1, A4GALT, ITPKC, NUDT8, TMEM80, ADI1, SNORA13, DIP2A, SECTM1, LOC284009, GPR75, PRPF31, SNORA18, BAK1, ZNF382, ATG4B, DIMT1, NCLN, MIR4312, RAB8A, SNORD88B,
RPS2, NDST2, MYG1, FBXL9P, GUCD1, NKIRAS1, SNORD38B, MIEN1, HPD, MIR1224, KCNK7, ABHD11, RIPK1, MFSD12, MTFR1, TMEM183A, WFDC3, SLC35B2, FAM76B, ADAP1, CRTC3, IFT25, BAP1, DRC5, TSEN34,
NHLRC3, NRP2, SMAP2, LOC113230, DIRAS1, VRK3, ZNF256, MIR663B, DNAH1, TPMT, SDC3, PSMD7, SNORD46, TERF2IP, UBC, E2F5, DAGLB, HIBADH, TNFRSF11A, SNORD87, UBE2S, POLDIP2, ACOT7, SNORD100, L3HYPDH,
CPTP, ST3GAL5, ZNF543, UPF3A, NARF, DNAJC4, KCNN1, MIRLET7G, SNX25, MRGBP, MARCKS, PARP4, POLH, ATOH8, CALCOCO1, MGC16275, ST20-MTHFS, SNORD35A, LOC100506548, COQ8B, RASL10A, DUSP4, PPP1R3D, RRP7A, SNORD88A,
FNIP2, MYDGF, TBC1D9B, MRPS7, HBQ1, MIR4783, DISP2, LRP5, MIR3677, SCGB1C1, DCAF13, CARF, BHLHE41, MIR3654, COL9A3, CCNYL1, RSL1D1, KCNAB3, MIR937, TRAPPC4, SNAPC2, NPTX1, MIR1304, ATOX1, TATDN2,
PNOC, CENPV, CDX2, PRR5-ARHGAP8, ARL6IP4, PTGER2, RAVER1, CDC27, SNORA71C, ADAMTS13, HLA-L, ATP8B2, TPGS1, ZNF773, PTGES2, ST8SIA4, IARS2, NXT1, TMEM208, TWF2, RPS27A, RRP7BP, MGC12916, MESD, SKP1,
ARF6, APPL1, MGAT4B, DYRK1B, SNORA62, ENSA, CHCHD1, CEP104, MCM3, DOP1B, ABTB2, SNORD42A, ATP6V1B2, TP53TG5, TBL1XR1, BBLN, PIH1D1, MIR4721, IER5L, NOC4L, H3C4, ANKRD39, ZNF12, CASP9, UQCC3,
SRPK2, ATP13A2, LY6E, ZNRF3, AVEN, ARRB2, SUN2, CAMK1, WDR77, SNORA24, CBX7, TCFL5, STX3, SPECC1L, SNORA57, TTC31, RFC2, YWHAH-AS1, CENPQ, TTC19, SEMA4C, SLC52A2, MIR302D, SNORD91A, HAGH,
SENP3-EIF4A1, MIR4764, LIN37, MARK4, GALT, FGFR1, SYNGR1, TCF7, NPAS4, UBB, MIRLET7D, GNAO1-AS1, CORIN, VTI1B, CPSF7, GTPBP2, GATD1, EME1, B4GALT7, CYCSP52, RANBP9, LHX1, VMA12, MIR4511, SNORD29,
AARS2, IL7, IL11RA, PRMT6, NINJ1, TMEM39B, MROH8, ZNF287, DHPS, UBXN1, MIR504, DBN1, MIR4639, CSRP1, PSMB4, RPL36AL, RBFA, GMPS, NUP85, MARS1, PANK2, HLA-DRB6, CDAN1, FAM193A, DHX8,
ABHD17B, SNORD10, TGDS, RNF11, COL2A1, H2BC7, SNORD50B, RGCC, RTF1, ST20, REST, NOL9, CPOX, ANKRD36BP1, ENDOG, DNAJC21, SLC25A19, MAD2L1, ETV4, SNORD33, ZNRD2, INAFM1, ZNF35, MIR301A, CNN2,
TSPYL2, MIR3687-1, LRP5L, BTF3L4, NOTCH2NLA, NDUFA7, RCCD1, CDIPT, BARX1, SRP54, PRR12, LRRC45, BST2, SUN1

Gene list: H4K20me1_B cell_hg19_1
